Organism: Homo sapiens
Source: Harmonizome dataset GeneRIF Biological Term Annotations
Set type: biological term
Association: gene-biological term associations from literature-supported statements describing functions of genes
Measurement: association by literature curation

Genes (410):
AREG, ZNF143, PRKCI, VWCE, GOLGA1, FOXJ2, ETS1, PRKCD, KLK1, MUC2, MTHFR, TWIST1, VCAN, MSN, F2RL2, SERPINF2, MKI67, PERP, MUC1, PSMD10, SLC12A6, PPARG, FXYD5, EDN1, USP9X,
SRI, TCF3, WNT2, LCP1, LGALS3, CCND1, AKT1, ATXN1, TERF2IP, PTPRF, EGF, MTR, DSG2, MAPK3, SERPINE1, MAP2K2, DEFA5, JUP, CTBP1, SNX1, SUV39H1, CSE1L, TCF12, CTNNAL1, PPP2R1A,
AJAP1, MMP7, ITGB3, ID1, DNMT1, PLEKHA7, RBP2, GLI2, DEFB4A, RAB7A, CTTN, FOXO3, HRAS, ADAM15, FOXQ1, SNAI1, IQGAP1, SIRT1, BCAS2, EPCAM, H19, MYC, BMP7, CD82, CDH13,
MTA3, NFKB1, MIR506, CASR, TGFB1, CDH3, SPRY2, MIR30C1, LAYN, SNAI2, PIP4K2B, RASSF1, ITGB1, LOXL2, CTNNA1, MIR148A, VEGFA, NEDD9, CASP3, RPS6KB1, RRAS2, ROCK2, CTNNBIP1, RB1, TBX3,
BATF2, BCL2, NDRG1, TGFB3, NHERF1, DKK1, ADCY2, NOTCH1, HNF4A, ELANE, VCL, FMR1, F2RL1, IL13, TMPOP2, ITGA1, RALA, KLRG1, VEGFC, SUZ12, MAPK14, MSR1, NUMB, LRP1, XPO5,
ANGPTL6, DNMT3B, MPHOSPH8, PDCD4, CDK5R1, SNRPE, DDR2, CTBP2, EXOC3, MIR888, RUNX3, MIR200A, IFNG, MMP9, ICAM1, AXIN2, CDH17, TIMP2, CAV1, BRAF, EHMT2, TBX2, NFE2L2, CDH1, PALLD,
VHL, ADAM10, PTPN11, ERAS, CHFR, SKP2, ZYX, TGFBR1, KRAS, CDH5, DSC2, PIK3CA, CCN6, CLDN1, BMI1, PTEN, HDAC1, RARB, TGFBR2, MIR200C, CDKN2B, GSK3A, MTA1, MUC16, SMAD7,
NEWENTRY, PPP6C, DLC1, RAC3, ARHGAP35, AR, RAC1, CXADR, GJA1, TCF7L2, SMARCA4, TFF1, PLAU, CHI3L1, FYN, NME1, RACK1, LGALS9, VCAM1, WTIP, MIR373, PKD1, LAMA5, EZR, PDPN,
LOXL3, BIRC5, NANOS1, SRGN, CDKN1B, SRC, GMNN, MIR106B, MAPK1, CALB2, WNT1, CBLL1, ITGAV, MGAT5, DPAGT1, F11R, ILK, CXCL12, SPP1, CNTN1, YBX1, IGBP1, WNT3A, MIR495, ITGAE,
CBX7, HGF, BCAR1, PNN, ZEB1, MSH2, MET, PTGS2, IQSEC1, SPARCL1, CDC42, KLF8, EPHB3, CEACAM5, NECTIN1, LOX, KCNN4, NDRG2, ESR2, ARID1A, PKP3, SCRIB, SMAD4, DAPK2, HSPA5,
PIK3CG, DSC3, VAV1, CAPN1, HSP90AA1, MDM2, ITGA2, ITGA5, UPF1, MMP1, TNF, NOB1, MIR141, MUC6, BNIP3, SMAD1, PTP4A3, ZBTB33, EXOC7, IGF1, MGMT, ANK3, MME, EZH2, MAP3K7,
TMSB4X, PTK2, BSG, CD24, VDR, EPHB1, ISG15, PRMT5, WWOX, RDX, HMGA2, GCNT2, CRIPTO, KDM1A, MUC5AC, MMP3, PPARGC1A, IKBKB, BRCA1, MMP2, IRS2, MIR10B, PCNA, STIM1, DAB2IP,
ITGA3, AKAP9, CDH2, JUN, MIR100, HRH1, FGFR1, WWTR1, MMP14, CTNND1, APC, APOA4, CBX4, RHOA, SMAD2, TP63, ZEB2, PEBP1, DDIT4, CSF2, DSG3, CDH4, ESR1, THBS1, SERPINB3,
TFAP2A, PTTG2, HIF1A, ROCK1, CDKN2A, MMP8, SPTBN1, EGFR, ALCAM, TJP1, RHOC, EIF4A3, NAA10, CDX2, ABCG2, DNAJB4, SRCIN1, VIM, SLC39A6, S100A4, GEMIN2, SMAD3, ID2, EEF1D, CD44,
GLI1, TLE1, ITGA6, TPM3, IL4, EP300, PMEPA1, CDKN1A, KLF6, MIR30C2, ALDH2, MTOR, PIP5K1C, DNMT3A, SERPINB4, MIR9-1, FBXL19, ADAM9, DCN, THEMIS2, EGR1, MLH1, LEF1, PRKD1, PKHD1,
FLOT2, PRKCZ, RAB11A, CCDC80, HDAC2, GH1, MIR23A, ESRRB, TIAM2, GNA12, OCLN, PITX1, DAPK1, NCAM1, MGAT3, WNT7A, DSC1, PTTG1, FST, MYCN, KLF4, CTNND2, CADM1, ERBB2, MIR200B,
EPHA2, CDC6, CTNNB1, TP53, STAT3, GRHL2, DLG1, FSCN1, SLFN12, FOXJ1

Set: ecadherin
